Set: MP_INCREASED_CIRCULATING_NORADRENALINE_LEVEL
Species: Mus musculus
Database: MSigDB 2026.2.Mm, Mammalian Phenotype Ontology
Description: greater than the normal blood amount of the hormone secreted by the adrenal medulla and acts as a neurotransmitter in the sympathetic peripheral nervous system and in some tracts of the CNS; noradrenaline is the demethylated biosynthetic precursor of epinephrine
Exact source: MP:0005665

Members (9):
Slc6a2, Chga, Vav3, Acvrl1, Aldh7a1, Kl, Vav2, Braf, Pdc
